microRNA set: Rap protein signal transduction (GO:0032486)
Species: Mus musculus
Database: miEAA, GO Annotations indirect mature

microRNAs (22):
- mmu-miR-466f-3p
- mmu-miR-342-3p
- mmu-miR-425-5p
- mmu-miR-742-3p
- mmu-miR-9-5p
- mmu-miR-149-5p
- mmu-miR-758-3p
- mmu-miR-223-3p
- mmu-miR-324-3p
- mmu-miR-3095-5p
- mmu-miR-466h-3p
- mmu-miR-362-5p
- mmu-miR-329-3p
- mmu-miR-15a-5p
- mmu-miR-136-5p
- mmu-miR-335-3p
- mmu-miR-362-3p
- mmu-miR-1942
- mmu-miR-466i-3p
- mmu-miR-133a-3p
- mmu-miR-693-3p
- mmu-miR-377-3p
